Organism: Homo sapiens
Source: Enrichr
Each entry lists genes read from a pathway figure of a published paper.

SMAD3, SMAD2, BMPR2, SMAD5, SMAD1, TGFBR2, ACVR2B, ACVR2A (PMC6397540 F1)
FOXC2, RHEB, ETV2, TSC2, TSC1, FOXO1 (PMC6130072 F2)
LATS2, LATS1, TAFAZZIN, MST1, NF2, SAV1 (PMC6131212 F1)
LATS2, LATS1, MST1, SLMAP, SAV1 (PMC6131212 F7)
MAP2K4, MOS, MAP3K1, MAP2K3, MAP2K1, FOS, MAP2K7, MAPK4 (PMC6131564 F2)
HUS1, TOPBP1, RAD1, ATR, ATRIP (PMC5662062 F4)
MAF, GSK3B, KEAP1, CUL3, NFE2L2 (PMC6133308 F1)
ATG101, ULK1, MTOR, ATG13, ATG12 (PMC6263145 F2)
HGF, PTEN, MET, MTOR, IGF1R (PMC6134416 F3)
DAXX, LIMK1, FAS, LIMK2, MET, TRAF2 (PMC6134795 F1)
GSK3B, CDK6, AKT3, CDK4, AKT1, CDK2, AKT2 (PMC6135677 F7)
CXCL12, CXCL13, TRAF3, TRAF2, RELB (PMC6135699 F3)
PLTP, CETP, ABCA1, ABCG1, LCAT, LDLR (PMC6138823 F3)
SEMA4A, NRP1, IFNG, IL6R, PTEN, CTLA4, FOXP3 (PMC6139039 F1)
ACLY, TG, CPT1A, FASN, DROSHA, HMGCR (PMC6139616 F1)
ABCC2, ABCA1, HMGCR, LDLR, ACAT3, ACAT2 (PMC7794713 F2)
CHGA, KRT18, PRKAG2, OBI1, NTN4, RUNX2 (PMC6142327 F3)
CFD, CFI, CFH, CFB, C3 (PMC6142509 F1)
NRAS, GAB2, PTPN11, NF1, KRAS, GRB2, CBL (PMC6142519 F3)
IDH1, IDH2, CTLA4, MMUT, MTOR (PMC6142530 F1)
PTPN1, SOCS1, CD19, STAT6, REL, TNF, JAK2 (PMC6142582 F2)
EPO, CISH, CDK4, PRL, IL6R, FOXM1, STAT5A (PMC6143874 F3)
CASP8, RIPK3, TRADD, FADD, TRAF2, MLKL, TAB2, RIPK1 (PMC6548990 F2)
EPO, SMAD4, STAT3, HAMP, ERFE (PMC7306315 F1)
PCNA, SMAD3, SMAD4, CDK6, GADD45B, CDK4, MAP2K7 (PMC6144915 F2)
TGFB1, SMAD3, SMAD2, DAB2, SMAD4, CDH1, MYC, MMP9 (PMC6144927 F1)
IL6, CAT, MMP2, STAT3, NANOG, JAK2 (PMC6146175 F5)
FES, CAT, NOX4, NOX5, SOD3, TLR4, SOD1, SOD2 (PMC6737422 F1)
G6PD, TRA, CAD, G6PDX, RPE, TKT, COMT, CS (PMC6146604 F1)
LATS2, LATS1, DNMT3A, DNMT1, STK4 (PMC6933333 F7)
MMP7, GSK3B, APC, CCND1, CD44 (PMC6147049 F5)
PPARA, KEAP1, FAS, MTOR, SIRT3 (PMC7939748 F2)
MYD88, TRAF6, TIRAP, NEB, CD14 (PMC5382886 F1)
AIM2, TBK1, IL16, IRF3, CGAS, IL18 (PMC8005619 F2)
COMP, ITGB1, GNG4, MTOR, VEGFA, PTK2 (PMC6148547 F6)
MAVS, STAT2, IRF3, IRF9, TYK2 (PMC6148804 F1)
BCR, DDR1, JUN, CCND1, MYC, FOS, LGR5, CD44 (PMC6149912 F1)
APC, SMO, SUFU, GLI2, GLI1, GLI3 (PMC6150077 F2)
NQO1, GCLC, CAT, TRAF6, TLR4 (PMC6151665 F8)
MYD88, IRAK2, TRAF6, LBP, IRAK4, CD14, TLR4 (PMC6781720 F1)

Collection: PFOCR Pathways 2023
